Relations of Homo sapiens SLC35D2 in curated interaction databases, through Pathway Commons

SLC35D2 interacts with TRIM25 (BioGRID) [PMID 29117863].